Disease: advanced sleep phase syndrome 4
Species: Rattus norvegicus
Database: Rat Genome Database disease ontology annotations
Description: An advanced sleep phase syndrome that has material basis in heterozygous mutation in the TIMELESS gene on chromosome 12q13.
Identifier: DOID:0061006
Synonyms: Advanced Sleep Phase Syndrome 4, Familial; FASPS4
Parent terms: is a advanced sleep phase syndrome
Evidence codes: ISO sequence orthology

Genes annotated directly (1):
- Timeless (timeless circadian regulator): ISO from OMIM
